Organism: Macaca mulatta
Source: Gene Ontology annotations
Aspect: molecular function
Evidence codes: IEA electronic annotation

Genes annotated directly (1):
- FTSJ1 (FtsJ RNA 2'-O-methyltransferase 1): enables, IEA

GO term: tRNA (cytidine(32)-2'-O-ribose)-methyltransferase activity
Catalysis of the reaction: cytidine(32) in tRNA + S-adenosyl-L-methionine = 2'-O-methylcytidine(32) in tRNA + S-adenosyl-L-homocysteine + H+.
Identifier: GO:0106339
Synonyms: tRNA (cytidine 32-2'-O)-methyltransferase activity; tRNA (cytidine(32)-2'-O)-methyltransferase activity
Parent terms: is a tRNA (cytidine) methyltransferase activity
